Organism: Saccharomyces cerevisiae
Source: YeastEnrichr library GO Biological Process 2018
Set type: genes annotated to a Gene Ontology biological process

Genes (32):
- CCR4 (CCR4-NOT core exoribonuclease subunit CCR4)
- CDC36 (CCR4-NOT core subunit CDC36)
- CDC39 (CCR4-NOT core subunit CDC39)
- DCP1 (Dcp1p)
- DCP2 (decapping enzyme complex catalytic subunit)
- DCS1 (5'-(N(7)-methyl 5'-triphosphoguanosine)-(mRNA) diphosphatase)
- DCS2 (5'-(N(7)-methyl 5'-triphosphoguanosine)-(mRNA) diphosphatase)
- DHH1 (DExD/H-box ATP-dependent RNA helicase DHH1)
- DXO1 (Dxo1p)
- EAP1 (Eap1p)
- EDC1 (Edc1p)
- EDC2 (Edc2p)
- JSN1 (Jsn1p)
- LSM1 (Lsm1p)
- NOT3 (CCR4-NOT core subunit NOT3)
- NOT5 (CCR4-NOT core subunit NOT5)
- PAN2 (poly(A)-specific ribonuclease)
- PAN3 (PAN-complex poly(A)-binding subunit PAN3)
- PAT1 (deadenylation-dependent mRNA-decapping factor PAT1)
- POP2 (CCR4-NOT core DEDD family RNase subunit POP2)
- PUF2 (Puf2p)
- PUF3 (mRNA-binding protein PUF3)
- PUF4 (Puf4p)
- RPB4 (DNA-directed RNA polymerase II subunit RPB4)
- RRP4 (exosome non-catalytic core subunit RRP4)
- RRP40 (exosome non-catalytic core subunit RRP40)
- RRP42 (exosome non-catalytic core subunit RRP42)
- RRP43 (exosome non-catalytic core subunit RRP43)
- RRP45 (exosome non-catalytic core subunit RRP45)
- SUP35 (translation termination factor GTPase eRF3)
- TPA1 (oxidative DNA demethylase)
- VTS1 (Vts1p)

Gene set: nuclear-transcribed mRNA catabolic process, deadenylation-dependent decay (GO:0000288)
